head and neck cancer
Mus musculus, Alliance of Genome Resources disease annotations

An organ system cancer that arises in the head or neck region. This region includes the nasal cavity, sinuses, lips, mouth, salivary glands, throat, or larynx.

Identifier: DOID:11934
Synonyms: cancer of head and neck; head/neck neoplasm; head and neck malignant neoplasia; head and neck neoplasm; head and neck tumours; tumor of head and neck
Parent terms: is a organ system cancer; is a Head and Neck Neoplasms
Child terms with annotated genes: head and neck carcinoma (77)
Evidence codes: IEA electronic annotation

Associated genes (9):
- Ccng1 (cyclin G1): marker via orthology, IEA based on CCNG1 (Hsa)
- Ccng2 (cyclin G2): marker via orthology, IEA based on CCNG2 (Hsa)
- Cyp1a1 (cytochrome P450, family 1, subfamily a, polypeptide 1): implicated via orthology, IEA based on CYP1A1 (Hsa)
- Gstm1 (glutathione S-transferase, mu 1): implicated via orthology, IEA based on GSTM1 (Hsa)
- Gstm2 (glutathione S-transferase, mu 2): implicated via orthology, IEA based on GSTM1 (Hsa)
- Gstm3 (glutathione S-transferase, mu 3): implicated via orthology, IEA based on GSTM1 (Hsa)
- Gstm6 (glutathione S-transferase, mu 6): implicated via orthology, IEA based on GSTM1 (Hsa)
- Gstt1 (glutathione S-transferase, theta 1): implicated via orthology, IEA based on GSTT1 (Hsa)
- Kdm4c (lysine (K)-specific demethylase 4C): implicated via orthology, IEA based on KDM4C (Hsa)

Further genes annotated to more specific terms (77):
Mmp9, Wrap53, Hgf, Fancc, Cyp2c29, Cyp2d22, Cdc73, Xpc, Fancg, Fosb, Fos, Fanci, Il10, Ogg1, Adipoq, Fancm, Ing1, Cdkn1a, Jund, Spink5, Il1rl1, Gja1, Mir155, Sox2, Cdkn2b,
Mtus1, Fancf, Erbb4, Cyp2c38, Acod1, Ifng, Fubp1, Fgfr4, Birc2, Dnmt3b, Fancl, Nuf2, Cyp2d9, Ddr2, Met, Ptpn13, Map2k4, Erbb2, Cyp2c39, Cyp2d26, Slc7a5, Trp53, Jun, Ccnd1, Brinp3,
Il2, Cyp2c37, Cyp2d12, Cdkn2a, Fancb, Jak3, Erbb3, Cyp2d11, Bcl2, Cttn, Cyp2d40, Slc3a2, Serpine1, Stat3, Mir494, Cyp2c50, Il33, Ada, Slc7a11, Junb, Fosl2, Fosl1, Cav2, Tnfrsf10b, Cyp2d34,
Cyp2d10, Slc1a5
